Organism: Homo sapiens
Source: Harmonizome dataset DISEASES Text-mining Gene-Disease Association Evidence Scores
Set type: disease
Association: gene-disease associations from automated text-mining of biomedical literature
Measurement: association by text-mining

Genes (15):
EPO, FTL, FTH1, SPEN, EPOR, SCO2, GYPA, PTGDR, GPX3, IL3, HBG2, PIGA, HAMP, CP, STAB2

Gene list: anemia of prematurity
